Organism: Bos taurus
Source: Gene Ontology annotations
Aspect: biological process
Evidence codes: IEA electronic annotation

Genes annotated directly (3):
- KIF21A (kinesin family member 21A): involved in, IEA
- NOVA2 (NOVA alternative splicing regulator 2): involved in, IEA
- YTHDF1 (YTH N6-methyladenosine RNA binding protein F1): involved in, IEA

Further genes annotated to more specific terms (3):
ATOH7 POU4F2 TUBB2B

GO term: regulation of axon guidance
Any process that modulates the frequency, rate or extent of axon guidance.
Identifier: GO:1902667
Synonyms: regulation of axon pathfinding
Parent terms: is a regulation of neuron projection development; is a regulation of chemotaxis
Regulates: regulates axon guidance
Child terms with annotated genes: regulation of retinal ganglion cell axon guidance (2); positive regulation of axon guidance (2)
